GO term: enzyme-substrate adaptor activity
Species: Caenorhabditis elegans
Database: Gene Ontology annotations
Description: An adaptor that brings together an enzyme and its substrate. Adaptors recruit the substrate to its enzyme, thus contributing to substrate selection and specificity.
Identifier: GO:0140767
Parent terms: is a protein-macromolecule adaptor activity
Child terms with annotated genes: ubiquitin-like ligase-substrate adaptor activity (24)
Aspect: molecular function
Evidence codes: IBA biological aspect of ancestor

Genes annotated directly: enables, IBA (8):
emb-27, rpn-13, cdc-50.B, Y41D4B.4, mat-1, W03G11.2, chat-1, mat-3

Further genes annotated to more specific terms (24):
- C53A5.11 (Kelch-like protein 10)
- C53A5.9 (Kelch repeat protein)
- cdkr-3 (CDK5RAP3 protein homolog)
- csa-1 (WD_REPEATS_REGION domain-containing protein)
- dre-1 (F-box domain-containing protein;F-box protein dre-1)
- F47D12.7 (Kelch repeat and BTB domain-containing protein F47D12.7)
- fbxo-11.2 (UBR-type domain-containing protein)
- fem-1 (Sex-determining protein fem-1)
- fsn-1 (F-box/SPRY domain-containing protein 1)
- ivns-1 (BTB domain-containing protein)
- kel-1 (BTB domain-containing protein)
- kel-10 (Kelch repeat-containing protein kel-10)
- kel-20 (BTB domain-containing protein)
- kel-3 (BTB domain-containing protein)
- kel-8 (BACK domain-containing protein;BTB domain-containing protein;Kelch-like protein 8)
- lin-23 (F-box domain-containing protein;F-box/WD repeat-containing protein lin-23)
- M18.6 (CULT domain-containing protein)
- sel-1 (S5 DRBM domain-containing protein)
- skpt-1 (F-box domain-containing protein)
- spe-26 (Spermatocyte protein spe-26)
- spsb-1 (B30.2/SPRY domain-containing protein;SPRY domain-containing SOCS box protein 1;SPRY domain-containing SOCS box protein 4)
- spsb-2 (SPRY domain-containing SOCS box protein 1)
- vhl-1 (von Hippel-Lindau tumor suppressor homolog)
- Y50D7A.1 (DUF295 domain-containing protein;F-box domain-containing protein)
